Disease: mucolipidosis
Species: Homo sapiens
Database: Rat Genome Database disease ontology annotations
Description: A lipid storage disease that is characterized by increased storage of carbohydrates and lipids.
Identifier: DOID:0080488
Synonyms: mucolipidoses
Parent terms: is a lipid storage disease
Child terms with annotated genes: mucolipidosis II alpha/beta (2); mucolipidosis III alpha/beta (1); mucolipidosis type IV (1); mucolipidosis III gamma (1); glycoproteinosis (9)
Evidence codes: EXP inferred from experiment; IAGP association of genotype and phenotype

Genes annotated directly (3):
- GNPTAB (N-acetylglucosamine-1-phosphate transferase subunits alpha and beta): IAGP from ClinVar; IAGP from ClinVar PMID:16199547; IAGP from ClinVar PMID:16465621; 4 more
- GNPTG (N-acetylglucosamine-1-phosphate transferase subunit gamma): IAGP from ClinVar PMID:24033266
- MCOLN1 (mucolipin TRP cation channel 1): EXP from CTD PMID:20864526

Further genes annotated to more specific terms (6):
- ABCC8 (ATP binding cassette subfamily C member 8)
- CDC42 (cell division cycle 42)
- STX3 (syntaxin 3)
- NEU1 (neuraminidase 1)
- MYO5B (myosin VB)
- SNHG22 (small nucleolar RNA host gene 22)
